GO term: death-inducing signaling complex assembly
Species: Mus musculus
Database: Gene Ontology annotations
Description: A process of protein complex assembly in which the arrangement and bonding together of the set of components that form the protein complex is mediated by a death domain (DD) interaction, as part of the extrinsic apoptotic signaling pathway.
Identifier: GO:0071550
Synonyms: DD-mediated complex assembly; death domain-mediated complex assembly; death domain-mediated complex assembly involved in extrinsic apoptotic pathway; death-inducing signaling complex formation; death-inducing signalling complex assembly; DISC assembly
Parent terms: is a protein-containing complex assembly; part of extrinsic apoptotic signaling pathway
Aspect: biological process
Evidence codes: IEA electronic annotation; IMP mutant phenotype; ISO sequence orthology

Genes annotated directly (2):
- Fadd (Fas associated via death domain): involved in, IEA; ISO
- Raf1 (Raf1 proto-oncogene, serine/threonine kinase): acts upstream of or within, IMP (occurs in fibroblast) PMID:16365167
